SLC12A5 (Homo sapiens): relations recorded in curated interaction databases

SLC12A5 interacts with CCR4 (IntAct/BioGRID) [PMID 28298427]; DGUOK (IntAct/BioGRID) [PMID 26186194, 28514442, 33961781]; F2RL1 (IntAct/BioGRID) [PMID 28298427]; GPM6A (BioGRID) [PMID 33961781]; NUFIP1 (IntAct/BioGRID) [PMID 26186194, 28514442, 33961781]; YTHDC1 (IntAct/BioGRID) [PMID 30021884].